microRNA set: ACGGUUU
Species: Sus scrofa
Database: miEAA, miRBase Seed family mature

microRNAs (1):
ssc-miR-7141-5p
